Organism: Rattus norvegicus
Source: Rat Genome Database disease ontology annotations
Evidence codes: ISO sequence orthology

Genes annotated directly (1):
- Habp2 (hyaluronan binding protein 2): ISO from ClinVar PMID:25741868 | susceptibility, ISO from OMIM

Disease: Thyroid Cancer, Nonmedullary, 5
Identifier: DOID:9007597
Synonyms: NMTC5
Parent terms: is a papillary thyroid carcinoma
